Organism: Sus scrofa
Source: Gene Ontology annotations
Aspect: molecular function
Evidence codes: IDA direct assay; IEA electronic annotation

Genes annotated directly (1):
- CBR1 (carbonyl reductase 1): enables, IDA PMID:1597188; IEA

Genes annotated directly: enables, IEA (5):
LOC110256481, LOC110256483, LOC100622246, LOC110256480, CBR3

GO term: prostaglandin E2 9-reductase activity
Catalysis of the reaction: (5Z,13E)-(15S)-9-alpha,11-alpha,15-trihydroxyprosta-5,13-dienoate + NADP+ = (5Z,13E)-(15S)-11-alpha,15-dihydroxy-9-oxoprosta-5,13-dienoate + NADPH.
Identifier: GO:0050221
Parent terms: is a oxidoreductase activity, acting on the CH-OH group of donors, NAD or NADP as acceptor
